Organism: Homo sapiens
Source: ChEA3 tissue library, pancreas
Content: genes co-expressed with the factor in samples of this tissue

Co-expressed genes (300):
C1orf115, CCDC69, PIK3R1, CGNL1, LRCH1, GNA14, CYRIA, HSPA12B, AGO4, PREX2, RASSF2, HCK, BCL11B, ABI3, SLA, IRF8, SPI1, GIMAP6, SYK, FGR, SIGLEC9, CCL14, PIK3R5, CD244, TIPE2,
IQGAP2, TRIM10, PLEKHO2, FCGR3A, DOCK8, APBB1IP, LCP2, CELF2, GIMAP5, LSP1, C19orf38, FYB1, CST7, TYROBP, GIMAP8, GIMAP1, PALMD, JAML, GYPC, ARHGEF6, MEOX2, PRKCQ, ERG, KLF2, WIPF1,
PLEK, MEF2C, TFEC, PTPN6, LILRA1, NHSL2, SASH3, CD300A, EPB41, PRKCB, AIF1, TGFB1, CALHM6, MBNL3, NKG7, GZMA, FAXDC2, TASL, APOL3, IRAG2, CYBB, WAS, CYTIP, PIK3CG, PIP4K2A,
PIP5K1B, CD53, BTK, MOB3A, PPP1R16B, AL078584.1, NCF4, LRRK2, PHOSPHO1, MPEG1, BIN2, DOCK2, KLRB1, GVINP1, GYPA, PLEKHO1, EVI2B, H4C6, AKNA, FAM107A, GIMAP7, FLI1, SNX20, ZEB2, RFTN1,
GMIP, AC079325.6, BCL6B, HBM, KLF1, TRGC2, GAS7, H3C11, IL16, FGD3, STAP1, TAGAP, SIGLEC17P, RCSD1, NFE2, ARHGAP25, CARD6, CEACAM21, LY86, TBX21, SEPTIN6, H4C13, GZMH, XXBAC-BCX360G3.2, XXBAC-BPG554J19.2,
CD34, ITGA9, NATD1, CD2, GIMAP4, GIPC3, LCP1, ANO2, AC005086.3, TMEM71, AOAH, IKZF1, ARHGAP6, FGL2, TRANK1, MYO1F, PTPN22, NCKAP1L, GZMB, TNFSF8, MYL4, TRIM58, DOK2, SP140, FOXO3,
ARHGAP9, TLN1, PRF1, S100A12, SPTA1, ADD3, MNDA, SH2D3C, SPIC, H2AC8, CA1, FMO2, ARAP2, OR2W3, CD48, DTHD1, STK17B, ITGAM, SIGLEC7, AC013264.1, LYN, IPCEF1, ZNF831, REST, RAB8B,
MKRN1, CX3CR1, PLEKHG1, CLECL1, ARHGDIB, FERMT3, IRF2, L3MBTL3, HCLS1, IFIT1B, ELF1, GPSM3, JCAD, AQP9, SLAMF1, PCMTD1, GIMAP2, TSPAN18, CASP1, PROK2, CXCR1, MYO1G, PSTPIP1, KLRC4-KLRK1, BCL2,
IRAK3, MORC3, FGFBP2, AC009950.1, ZNF366, RASA3, UTRN, CASP5, GNLY, IGLL5, NCK2, C1orf162, H2BC14, DOK3, H1-3, CSK, GPR174, UBASH3A, BMP2K, STK10, TXLNB, IL2RB, ADGRE3, EHD3, WDTC1,
LYL1, NHERF2, CD52, H2AC14, CD300LF, DCAF12, XXBAC-BPG541D20.6, HBA2, TRAT1, FLACC1, AHSP, IGLV1-40, PTPRC, HLA-DPB1, SKAP1, DAB2, IGKV1-39, MYD88, CTB-133G6.1, RBM38, PTPRCAP, CARD8, TRGV8, PSTPIP2, GAPT,
TBC1D1, NCF1B, ADGRE1, RIPOR2, STX7, SLFN14, FAM78A, FPR1, P2RY13, H2BC7, DENND1C, S100A9, NCF2, FHDC1, RP11-206L10.8, IL18RAP, PRKCD, ALAS2, BANK1, RAB8A, INPP5D, NCF1, NME8, CTD-2207O23.3, CD5L,
FYN, FRMD4B, FCER1G, KIF1C, ATP8B4, CD86, LPAR5, TRAC, ZNF423, SEMA4D, MAP3K1, TNMD, ZNF75A, LRRC25, CLEC12A, SH2D1A, C11orf21, RAB37, RUBCNL, BTLA, IGHV4-34, KALRN, PTPN18, CD247, TXK

Transcription factor: FOXO4 (forkhead box O4)
